Gene group: Paf1/RNA polymerase II complex 
Species: Homo sapiens
Database: HGNC gene groups
Description: References: PMID:24038468.
Identifier: HGNC group 1029

Members (6):
CDC73, CTR9, LEO1, PAF1, RTF1, SKIC8
